# cell growth mode switching, budding to filamentous

Organism: Candida tropicalis MYA-3404
Source: Gene Ontology annotations
Aspect: biological process
Evidence codes: IEA electronic annotation

The process in which a cell switches from growing as a round budding cell to growing as a filament (elongated cells attached end-to-end). An example of this is the yeast-hyphal transition of Candida albicans.

Genes annotated directly: acts upstream of or within, IEA (14):
- VPS11 (tethering complex subunit)
- MYO2 (myosin 2)
- IPT1 (inositolphosphotransferase)
- GDA1 (guanosine diphosphatase)
- CSH3 (Csh3p)
- CDC42 (Rho family GTPase)
- FLO8 (Flo8p)
- MYO5 (myosin 5)
- ERG11 (sterol 14-demethylase)
- CDC24 (Rho family guanine nucleotide exchange factor)
- SUV3 (ATP-dependent RNA helicase)
- YPT72 (Rab family GTPase)
- ERG1 (squalene monooxygenase)
- SRV2 (adenylate cyclase-binding protein)

Identifier: GO:0036187
Parent terms: is a regulation of growth of unicellular organism as a thread of attached cells
